Organism: Homo sapiens
Source: Enrichr library Rummagene kinases
Set type: gene sets mined from supplementary tables of open-access papers
Resource: https://rummagene.com/

Genes (15):
- MED12 (mediator complex subunit 12)
- KRAS (KRas proto-oncogene, GTPase)
- FANCI (FA complementation group I)
- CBL (Cbl proto-oncogene)
- RAD50 (RAD50 double strand break repair protein)
- SMARCB1 (SWI/SNF related BAF chromatin remodeling complex subunit B1)
- MYCN (MYCN proto-oncogene, bHLH transcription factor)
- TSC1 (TSC complex subunit 1)
- EGFR (epidermal growth factor receptor)
- FOXL2 (forkhead box L2)
- IDH1 (isocitrate dehydrogenase (NADP(+)) 1)
- RHOA (ras homolog family member A)
- NRAS (NRAS proto-oncogene, GTPase)
- PIK3R1 (phosphoinositide-3-kinase regulatory subunit 1)
- CDKN1B (cyclin dependent kinase inhibitor 1B)

Set: PMC9892899-Table 4.docx-3-ATM ATM
Study: PMC9892899
